Gene list: GOMF_RECEPTOR_LIGAND_INHIBITOR_ACTIVITY
Species: Mus musculus
Database: MSigDB 2026.2.Mm, GO molecular function
Description: receptor ligand inhibitor activity
Exact source: GO:0141069

Members (13):
Tmeff1, Grem1, Ltbp1, Nbl1, Igfbp2, Crhbp, Cer1, Lgals3, Hsp90ab1, Lrrc32, Nrros, Dand5, Nog
